# Pre-NOTCH Processing in Golgi

Organism: Rattus norvegicus
Source: Reactome, Enrichment Map gene sets
Note: members projected from human orthologs

Genes (3):
- Notch3 (notch receptor 3)
- Notch4 (notch receptor 4)
- Tmed2 (transmembrane p24 trafficking protein 2)

Identifier: R-RNO-1912420.1
